Organism: Homo sapiens
Source: miEAA, miRTarBase mature

microRNAs (61):
hsa-miR-6778-3p, hsa-miR-3679-3p, hsa-miR-6883-3p, hsa-miR-98-5p, hsa-miR-513a-5p, hsa-miR-3130-3p, hsa-miR-4704-3p, hsa-miR-4755-5p, hsa-miR-4710, hsa-miR-298, hsa-miR-211-5p, hsa-miR-6785-5p, hsa-miR-6832-3p, hsa-miR-580-3p, hsa-miR-3938, hsa-miR-4287, hsa-miR-1321, hsa-miR-92a-3p, hsa-miR-552-3p, hsa-miR-320a-3p, hsa-miR-4685-3p, hsa-miR-34a-3p, hsa-miR-149-3p, hsa-miR-6081, hsa-miR-6734-3p,
hsa-miR-4739, hsa-miR-4468, hsa-miR-6127, hsa-miR-6887-3p, hsa-miR-4756-5p, hsa-miR-6883-5p, hsa-miR-5006-3p, hsa-miR-6858-5p, hsa-miR-8080, hsa-miR-3184-5p, hsa-miR-6807-5p, hsa-miR-204-5p, hsa-miR-623, hsa-miR-423-5p, hsa-miR-6873-5p, hsa-miR-3688-3p, hsa-miR-4793-3p, hsa-miR-7515, hsa-miR-1298-5p, hsa-miR-653-5p, hsa-miR-16-5p, hsa-miR-6130, hsa-miR-587, hsa-miR-4795-5p, hsa-miR-6779-5p,
hsa-miR-30a-5p, hsa-miR-454-5p, hsa-miR-193a-3p, hsa-miR-4728-5p, hsa-miR-5197-3p, hsa-miR-6129, hsa-miR-4510, hsa-miR-3978, hsa-miR-124-3p, hsa-miR-125a-3p, hsa-miR-6133

microRNA set: AK2
